# STRv D2 MSN, allen brain

Organism: Homo sapiens
Source: Human Reference Atlas ASCT+B tables
Organ: allen brain
References: https://doi.org/10.64898/2025.12.15.694501

Gene markers (3):
SLC24A4, XACT, PENK

Located in: ventral striatum
